Organism: Drosophila melanogaster
Source: Alliance of Genome Resources disease annotations
Evidence codes: IEA electronic annotation

Associated genes (3):
- Doc1 (Dorsocross1): implicated via orthology, IEA based on TBX6 (Hsa), Tbx6 (Mmu)
- Doc2 (Dorsocross2): implicated via orthology, IEA based on TBX6 (Hsa), Tbx6 (Mmu)
- Doc3 (Dorsocross3): implicated via orthology, IEA based on TBX6 (Hsa), Tbx6 (Mmu)

Disease: spondylocostal dysostosis 5
A spondylocostal dysostosis that has material basis in heterozygous, homozygous, or compound heterozygous mutation in the TBX6 gene on chromosome 16p11.2.
Identifier: DOID:0112363
Synonyms: congenital scoliosis with or without rib anomalies; SCDO5; spondylothoracic dysostosis; TACS; TBX6-associated congenital scoliosis; TBX6-RELATED CONDITION
Parent terms: is a spondylocostal dysostosis; is a autosomal genetic disease
